Cell type: Tumor cells, Prostate
Species: Mus musculus
Database: singleCellBase
Subtypes: Senescent Tumor cells
Papers: Senescence Reprogramming by TIMP1 Deficiency Promotes Prostate Cancer Metastasis
Tissue: Prostate

Markers, PMID 33186519 (4):
- Cdkn2a (cyclin dependent kinase inhibitor 2A)
- Cdkn1a (cyclin dependent kinase inhibitor 1A)
- Pai-1
- Cdkn1b (cyclin dependent kinase inhibitor 1B)
